GO term: FMN binding
Species: Candida dubliniensis CD36
Database: Gene Ontology annotations
Description: Binding to flavin mono nucleotide. Flavin mono nucleotide (FMN) is the coenzyme or the prosthetic group of various flavoprotein oxidoreductase enzymes.
Identifier: GO:0010181
Synonyms: flavin mononucleotide binding
Parent terms: is a ribonucleotide binding; is a anion binding
Aspect: molecular function
Evidence codes: IEA electronic annotation

Genes annotated directly: enables, IEA (24):
NDH51, OSM2, CD36_62480, CD36_25520, CD36_72830, CD36_15780, OYE32, GLT1, OYE2, CD36_61530, PST2, NCP1, OYE22, EBP7, YCP4, CD36_15100, PST3, EBP1, OSM1, OYE23, CD36_10590, PST1, CD36_21540, ECM17
